Compound: PEMETREXED DISODIUM
Species: Homo sapiens
Database: DGIdb

Targets (24):
- MTHFD1 (methylenetetrahydrofolate dehydrogenase, cyclohydrolase and formyltetrahydrofolate synthetase 1): PharmGKB
- RRM1 (ribonucleotide reductase catalytic subunit M1): PharmGKB
- MTHFR (methylenetetrahydrofolate reductase): PharmGKB
- SLC46A1 (solute carrier family 46 member 1): DTC
- KRAS (KRas proto-oncogene, GTPase): CIViC
- ERCC2 (ERCC excision repair 2, TFIIH core complex helicase subunit): PharmGKB
- FOLR3 (folate receptor gamma): PharmGKB
- VEGFA (vascular endothelial growth factor A): PharmGKB
- DHFR (dihydrofolate reductase): inhibitor; ChEMBL, ClearityFoundationClinicalTrial, GuideToPharmacology, PharmGKB, TEND, TdgClinicalTrial
- ROS1 (ROS proto-oncogene 1, receptor tyrosine kinase): JAX-CKB
- EGFR (epidermal growth factor receptor): CIViC, PharmGKB
- SLC19A1 (solute carrier family 19 member 1): DTC, PharmGKB
- XRCC1 (X-ray repair cross complementing 1): PharmGKB
- ALK (ALK receptor tyrosine kinase): CIViC, JAX-CKB, PharmGKB
- GART (phosphoribosylglycinamide formyltransferase, phosphoribosylglycinamide synthetase, phosphoribosylaminoimidazole synthetase): inhibitor; ChEMBL, TEND, TdgClinicalTrial
- CAMKK2 (calcium/calmodulin dependent protein kinase kinase 2): PharmGKB
- TYMS (thymidylate synthetase): inhibitor; CIViC, ChEMBL, ClearityFoundationBiomarkers, ClearityFoundationClinicalTrial, GuideToPharmacology, TEND, TdgClinicalTrial
- CD274 (CD274 molecule): JAX-CKB, PharmGKB
- GGH (gamma-glutamyl hydrolase): PharmGKB
- ATIC (5-aminoimidazole-4-carboxamide ribonucleotide formyltransferase/IMP cyclohydrolase): DTC, PharmGKB
- SLC22A8 (solute carrier family 22 member 8): PharmGKB
- ABCC2 (ATP binding cassette subfamily C member 2): PharmGKB
- PTEN (phosphatase and tensin homolog): JAX-CKB
- EXO1 (exonuclease 1): PharmGKB
